Gene list: HP_ATROPHY_DEGENERATION_INVOLVING_THE_SPINAL_CORD
Species: Homo sapiens
Database: MSigDB 2026.2.Hs, Human Phenotype Ontology
Description: Atrophy/Degeneration involving the spinal cord
Exact source: HP:0007344

Members (24):
ABCD1 ALDH18A1 CBLIF CCT5 CYP7B1 DNAJC3 FA2H FXN GFAP LMNB1 LYST MMACHC MORC2 MTHFR NEFL PI4KA PNPLA6 POLG RTN2 SETX SPG11 SPG7 TWNK UNC13A
